GO0033276 transcription factor tftc complex
Homo sapiens, miEAA, miRWalk GO mature

microRNAs (40):
hsa-let-7a-5p, hsa-let-7b-5p, hsa-let-7c-5p, hsa-let-7e-5p, hsa-miR-1-3p, hsa-miR-106b-5p, hsa-miR-1229-3p, hsa-miR-124-3p, hsa-miR-1301-3p, hsa-miR-155-5p, hsa-miR-15b-5p, hsa-miR-17-5p, hsa-miR-181a-5p, hsa-miR-181b-5p, hsa-miR-183-5p, hsa-miR-185-5p, hsa-miR-186-5p, hsa-miR-192-5p, hsa-miR-193b-3p, hsa-miR-19b-3p, hsa-miR-21-5p, hsa-miR-215-5p, hsa-miR-23a-3p, hsa-miR-26b-5p, hsa-miR-30a-5p,
hsa-miR-31-5p, hsa-miR-330-3p, hsa-miR-331-3p, hsa-miR-335-5p, hsa-miR-374b-5p, hsa-miR-491-5p, hsa-miR-615-3p, hsa-miR-7-5p, hsa-miR-760, hsa-miR-877-3p, hsa-miR-9-5p, hsa-miR-92a-3p, hsa-miR-92b-3p, hsa-miR-93-5p, hsa-miR-98-5p
